Organism: Homo sapiens
Source: Harmonizome dataset Pathway Commons Protein-Protein Interactions
Set type: interacting protein
Association: protein-protein associations from low-throughput or high-throughput protein-protein interaction data
Measurement: association by data aggregation

Genes (7):
APMAP, BMP1, MFAP2, MFAP5, PCOLCE, TLL1, TLL2

Gene list: LOXL3
lysyl oxidase-like 3. This gene encodes a member of the lysyl oxidase gene family. The prototypic member of the family is essential to the biogenesis of connective tissue, encoding an extracellular copper-dependent amine oxidase that catalyses the first step in the formation of crosslinks in collagens and elastin. A highly conserved amino acid sequence at the C-terminus end appears to be sufficient for amine oxidase activity, suggesting that each family member may retain this function. The N-terminus is poorly conserved and may impart additional roles in developmental regulation, senescence, tumor suppression, cell growth control, and chemotaxis to each member of the family. Alternatively spliced transcript variants of this gene have been reported but their full-length nature has not been determined. [provided by RefSeq, Jul 2008] (NCBI Entrez Gene Database, 84695)
Link: http://www.ncbi.nlm.nih.gov/gene/84695
